Organism: Homo sapiens
Source: Enrichr library Reactome 2022
Set type: genes taking part in a curated pathway
Resource: https://reactome.org/download-data

Genes (14):
ADAM11 ADAM22 ADAM23 CACNG2 CACNG3 CACNG4 CACNG8 LGI1 LGI2 LGI3 LGI4 LLGL1 STX1A STX1B

Gene set: LGI-ADAM Interactions R-HSA-5682910
